# Progressive External Ophthalmoplegia

Organism: Homo sapiens
Source: Enrichr library GeDiPNet 2023
Set type: genes associated with a disease
Resource: http://gedipnet.bicnirrh.res.in/

Genes (26):
APTX, ATXN3, C1QBP, DGUOK, DNA2, IL1A, IL1B, MGME1, MT-ATP8, MT-TK, MT-TL1, MT-TL2, MT-TN, MT-TS1, MT-TT, POLG, POLG2, RNASEH1, RRM2B, SLC25A4, SOD1, SOD2, TK2, TOP3A, TWNK,
TYMP
